# YAP1 (DNA-binding transcription factor YAP1) (part 1 of 2)

Organism: Saccharomyces cerevisiae
Source: TFLink, small-scale evidence

Targets (140):
- SUA7 (transcription factor SUA7): array technology,array technology/partial DNA sequence identification by hybridization,northern blot [Yeastract]; PMID 30025855, 18627600, 24170807, 17145557
- YRR1 (Yrr1p): array technology,array technology/partial DNA sequence identification by hybridization,chromatin immunoprecipitation array,reverse transcription pcr [Yeastract]; PMID 18627600, 15713640, 16328372, 18086556, 24170807, 30025855
- ARR2 (Arr2p): array technology/partial DNA sequence identification by hybridization,chromatin immunoprecipitation array,northern blot,quantitative reverse transcription pcr [Yeastract]; PMID 15147884, 17327492, 18627600, 24170807, 15575969, 30025855
- HSP82 (Hsp90 family chaperone HSP82): array technology/partial DNA sequence identification by hybridization,chromatin immunoprecipitation array,full identification by RNA sequencing,northern blot,partial DNA sequence identification by hybridization [Yeastract]; PMID 26389527, 10844671, 10347154, 18627600, 16880382, 18287073 and 2 more
- GRX5 (monothiol glutaredoxin GRX5): array technology,array technology/partial DNA sequence identification by hybridization,quantitative reverse transcription pcr [Yeastract]; PMID 30025855, 18627600, 24170807
- PRX1 (thioredoxin peroxidase PRX1): array technology,array technology/partial DNA sequence identification by hybridization,full identification by RNA sequencing,tag visualisation by enzyme assay [Yeastract]; PMID 26389527, 17327492, 20385592, 18627600, 16328372, 24170807 and 4 more
- HSP12 (lipid-binding protein HSP12): array technology/partial DNA sequence identification by hybridization,chromatin immunoprecipitation array,electrophoretic mobility-based method,full identification by RNA sequencing,northern blot,partial DNA sequence identification by hybridization [Yeastract]; PMID 12100562, 26389527, 10844671, 17327492, 18627600, 15713640 and 4 more
- TIS11 (Tis11p): array technology/partial DNA sequence identification by hybridization,full identification by RNA sequencing,quantitative reverse transcription pcr [Yeastract]; PMID 24170807, 18627600, 26389527, 26063801
- OLA1 (Obg-like ATPase): array technology/partial DNA sequence identification by hybridization,chromatin immunoprecipitation array,electrophoretic mobility-based method,full identification by RNA sequencing [Yeastract]; PMID 24170807, 12100562, 18627600, 26389527
- REC102 (Rec102p): array technology/partial DNA sequence identification by hybridization,tag visualisation by enzyme assay [Yeastract]; PMID 11788965, 18627600, 24170807
- PDI1 (protein disulfide isomerase PDI1): array technology/partial DNA sequence identification by hybridization,experimental interaction detection,full identification by RNA sequencing [Yeastract]; PMID 26389527, 17327492, 10347154, 18627600, 24170807
- SGS1 (ATP-dependent DNA helicase SGS1): array technology/partial DNA sequence identification by hybridization,electrophoretic mobility-based method,experimental interaction detection,full identification by RNA sequencing,reverse transcription pcr [Yeastract]; PMID 12100562, 26389527, 10347154, 18627600, 24170807, 23838012
- FLO11 (Flo11p): Identification by mass spectrometry,array technology/partial DNA sequence identification by hybridization,full identification by RNA sequencing [Yeastract]; PMID 18627600, 24170807, 23388641, 26389527
- CTT1 (catalase T): array technology/partial DNA sequence identification by hybridization,electrophoretic mobility-based method,experimental interaction detection,full identification by RNA sequencing,northern blot,quantitative reverse transcription pcr [Yeastract]; PMID 12100562, 26389527, 15967791, 17327492, 10347154, 28939771 and 5 more
- PHO84 (phosphate transporter PHO84): array technology/partial DNA sequence identification by hybridization,full identification by RNA sequencing,quantitative reverse transcription pcr [Yeastract]; PMID 26389527, 18627600, 16880382, 24170807, 20971184, 24486411
- MNN9 (mannosyltransferase complex subunit MNN9): array technology/partial DNA sequence identification by hybridization,reverse transcription pcr [Yeastract]; PMID 18627600, 21854579, 24170807
- GRE2 (methylglyoxal reductase (NADPH-dependent) GRE2): array technology,array technology/partial DNA sequence identification by hybridization,chromatin immunoprecipitation array,experimental interaction detection,full identification by RNA sequencing,northern blot [Yeastract]; PMID 14978214, 11401713, 22912562, 26389527, 17327492, 10347154 and 12 more
- GOR1 (glyoxylate reductase): array technology/partial DNA sequence identification by hybridization,experimental interaction detection,full identification by RNA sequencing [Yeastract]; PMID 26389527, 10347154, 18627600, 24170807, 20971184, 19503593
- TRX2 (thioredoxin TRX2): array technology,array technology/partial DNA sequence identification by hybridization,chromatin immunoprecipitation array,chromatin immunoprecipitation assay,electrophoretic mobility shift assay,experimental interaction detection,full identification by RNA sequencing,northern blot,partial DNA sequence identification by hybridization,quantitative reverse transcription pcr,reverse transcription pcr,tag visualisation by enzyme assay,tag visualisation by luciferase assay [Yeastract]; PMID 9118942, 19304952, 8313910, 10930459, 20385592, 28939771 and 29 more
- UFO1 (SCF ubiquitin ligase complex subunit UFO1): array technology/partial DNA sequence identification by hybridization,chromatin immunoprecipitation array,full identification by RNA sequencing,reverse transcription pcr,tag visualisation by luciferase assay [Yeastract]; PMID 21365285, 26389527, 22383896, 17327492, 18627600, 24170807
- GSC2 (1,3-beta-glucan synthase GSC2): array technology/partial DNA sequence identification by hybridization,reverse transcription pcr [Yeastract]; PMID 18627600, 22745270, 16880382, 24170807, 20971184
- LYS20 (homocitrate synthase LYS20): array technology/partial DNA sequence identification by hybridization,chromatin immunoprecipitation array,experimental interaction detection,full identification by RNA sequencing,partial DNA sequence identification by hybridization [Yeastract]; PMID 26389527, 10844671, 10347154, 15343339, 18627600, 16328372 and 3 more
- TRR1 (thioredoxin-disulfide reductase TRR1): array technology,array technology/partial DNA sequence identification by hybridization,chromatin immunoprecipitation array,experimental interaction detection,full identification by RNA sequencing,northern blot,partial DNA sequence identification by hybridization,quantitative reverse transcription pcr,reverse transcription pcr,tag visualisation by enzyme assay [Yeastract]; PMID 9118942, 10930459, 20385592, 11078740, 19503593, 14978214 and 14 more
- PRE3 (proteasome core particle subunit beta 1): array technology/partial DNA sequence identification by hybridization,electrophoretic mobility-based method,partial DNA sequence identification by hybridization [Yeastract]; PMID 12100562, 18627600, 24170807, 10844671
- TSA1 (thioredoxin peroxidase TSA1): array technology,array technology/partial DNA sequence identification by hybridization,chromatin immunoprecipitation array,chromatin immunoprecipitation assay,electrophoretic mobility shift assay,electrophoretic mobility-based method,full identification by RNA sequencing,quantitative reverse transcription pcr,tag visualisation by enzyme assay [Yeastract]; PMID 12100562, 20385592, 28939771, 11741925, 16880382, 18287073 and 14 more
- CCP1 (cytochrome-c peroxidase): array technology,array technology/partial DNA sequence identification by hybridization,chromatin immunoprecipitation array,chromatin immunoprecipitation assay,electrophoretic mobility shift assay,electrophoretic mobility-based method,full identification by RNA sequencing,northern blot [Yeastract]; PMID 12100562, 19304952, 26389527, 10347154, 18627600, 15713640 and 5 more
- RNR3 (ribonucleotide-diphosphate reductase subunit RNR3): array technology/partial DNA sequence identification by hybridization,full identification by RNA sequencing,tag visualisation by enzyme assay [Yeastract]; PMID 21205635, 26389527, 10844671, 18627600, 24170807, 19503593
- OSI1 (Osi1p): array technology,array technology/partial DNA sequence identification by hybridization,full identification by RNA sequencing,reverse transcription pcr [Yeastract]; PMID 26389527, 17327492, 18627600, 15713640, 16880382, 16328372 and 7 more
- GPX2 (glutathione peroxidase GPX2): array technology,array technology/partial DNA sequence identification by hybridization,chromatin immunoprecipitation array,full identification by RNA sequencing,northern blot,quantitative reverse transcription pcr,tag visualisation by enzyme assay [Yeastract]; PMID 26389527, 17327492, 15135069, 20385592, 18627600, 15713640 and 10 more
- FET4 (Fet4p): array technology,array technology/partial DNA sequence identification by hybridization,full identification by RNA sequencing,quantitative reverse transcription pcr,western blot [Yeastract]; PMID 22912562, 26389527, 16880382, 24170807, 19503593, 30025855 and 2 more
- RPN4 (stress-regulated transcription factor RPN4): array technology,array technology/partial DNA sequence identification by hybridization,chromatin immunoprecipitation array,full identification by RNA sequencing,reverse transcription pcr [Yeastract]; PMID 26389527, 18627600, 16880382, 18086556, 24170807, 30025855
- TPO1 (polyamine transporter TPO1): array technology/partial DNA sequence identification by hybridization,western blot [Yeastract]; PMID 24599794, 18627600, 15713640, 24170807
- ADH6 (NADP-dependent alcohol dehydrogenase): array technology,array technology/partial DNA sequence identification by hybridization,chromatin immunoprecipitation array,experimental interaction detection [Yeastract]; PMID 17327492, 10347154, 18627600, 16880382, 18287073, 24170807 and 2 more
- SCS3 (fatty acyl-CoA diphosphatase): array technology/partial DNA sequence identification by hybridization,northern blot,partial DNA sequence identification by hybridization,tag visualisation by enzyme assay [Yeastract]; PMID 18627600, 24170807, 10844671
- CPA2 (carbamoyl-phosphate synthase (glutamine-hydrolyzing) CPA2): array technology/partial DNA sequence identification by hybridization,chromatin immunoprecipitation array,electrophoretic mobility-based method,full identification by RNA sequencing [Yeastract]; PMID 12100562, 12399584, 26389527, 15343339, 18627600, 24170807 and 1 more
- RLM1 (Rlm1p): array technology/partial DNA sequence identification by hybridization,quantitative reverse transcription pcr,reverse transcription pcr,tag visualisation by enzyme assay [Yeastract]; PMID 21854579, 10844671, 18627600, 26296316, 24170807
- GTT1 (bifunctional glutathione transferase/peroxidase): array technology/partial DNA sequence identification by hybridization,northern blot [Yeastract]; PMID 19503593, 16936141, 18627600, 24170807
- PDR3 (drug-responsive transcription factor PDR3): array technology/partial DNA sequence identification by hybridization,chromatin immunoprecipitation assay,reverse transcription pcr [Yeastract]; PMID 20938527, 18627600, 18086556, 24170807
- PLC1 (phosphatidylinositol phospholipase C): array technology/partial DNA sequence identification by hybridization,tag visualisation by enzyme assay [Yeastract]; PMID 18627600, 24170807, 10844671
- ROX1 (Rox1p): array technology/partial DNA sequence identification by hybridization,chromatin immunoprecipitation array,quantitative reverse transcription pcr,western blot [Yeastract]; PMID 22703342, 15343339, 20385592, 18627600, 16709784, 16328372 and 5 more
- SOD2 (superoxide dismutase SOD2): array technology,array technology/partial DNA sequence identification by hybridization,chromatin immunoprecipitation array,experimental interaction detection [Yeastract]; PMID 17327492, 10347154, 18627600, 16328372, 18287073, 24170807 and 3 more
- PRB1 (proteinase B): array technology/partial DNA sequence identification by hybridization,partial DNA sequence identification by hybridization,tag visualisation by enzyme assay [Yeastract]; PMID 17327492, 10844671, 18627600, 24170807, 19503593
- DAK1 (dihydroxyacetone kinase): array technology/partial DNA sequence identification by hybridization,experimental interaction detection [Yeastract]; PMID 10347154, 18627600, 24170807
- NFU1 (Nfu1p): array technology,array technology/partial DNA sequence identification by hybridization,chromatin immunoprecipitation array,quantitative reverse transcription pcr [Yeastract]; PMID 17327492, 18627600, 16328372, 24170807, 30025855
- TAH18 (NAPDH-dependent diflavin reductase): array technology,array technology/partial DNA sequence identification by hybridization,chromatin immunoprecipitation array,quantitative reverse transcription pcr [Yeastract]; PMID 12399584, 18627600, 24170807, 15575969, 30025855
- MDH2 (malate dehydrogenase MDH2): array technology/partial DNA sequence identification by hybridization,partial DNA sequence identification by hybridization,tag visualisation by enzyme assay [Yeastract]; PMID 18627600, 9381177, 24170807, 10844671
- GLY1 (threonine aldolase GLY1): array technology/partial DNA sequence identification by hybridization,chromatin immunoprecipitation array,partial DNA sequence identification by hybridization,tag visualisation by enzyme assay [Yeastract]; PMID 15343339, 18627600, 24170807, 10844671
- NAR1 (iron-sulfur cluster assembly protein NAR1): array technology,array technology/partial DNA sequence identification by hybridization,chromatin immunoprecipitation array,full identification by RNA sequencing,quantitative reverse transcription pcr [Yeastract]; PMID 24170807, 30025855, 18627600, 26389527
- SLT2 (mitogen-activated serine/threonine-protein kinase SLT2): array technology/partial DNA sequence identification by hybridization,quantitative reverse transcription pcr,reverse transcription pcr [Yeastract]; PMID 26296316, 18627600, 21854579, 24170807
- AAD6 (pseudo): array technology,array technology/partial DNA sequence identification by hybridization,chromatin immunoprecipitation array,northern blot [Yeastract]; PMID 12399584, 17327492, 15343339, 18627600, 15713640, 16328372 and 9 more
- RPI1 (Rpi1p): array technology/partial DNA sequence identification by hybridization,chromatin immunoprecipitation array,full identification by RNA sequencing,reverse transcription pcr,tag visualisation by enzyme assay [Yeastract]; PMID 24170807, 18627600, 26389527, 10844671
- OCH1 (initiation-specific alpha-1,6-mannosyltransferase): array technology/partial DNA sequence identification by hybridization,northern blot,tag visualisation by enzyme assay [Yeastract]; PMID 18627600, 24170807, 10844671
- ACC1 (acetyl-CoA carboxylase ACC1): array technology/partial DNA sequence identification by hybridization,full identification by RNA sequencing,tag visualisation by enzyme assay [Yeastract]; PMID 26389527, 10844671, 18627600, 16880382, 24170807
- ARN2 (siderophore transporter): array technology/partial DNA sequence identification by hybridization,full identification by RNA sequencing,quantitative reverse transcription pcr [Yeastract]; PMID 26389527, 18627600, 24170807, 20971184, 26063801
- ARA1 (D-arabinose 1-dehydrogenase (NAD(P)(+)) ARA1): array technology/partial DNA sequence identification by hybridization,electrophoretic mobility-based method [Yeastract]; PMID 12100562, 18627600, 24170807
- ATG15 (triglyceride lipase ATG15): array technology/partial DNA sequence identification by hybridization,electrophoretic mobility shift assay [Yeastract]; PMID 27543826, 24170807, 18627600, 16880382
- DAL2 (allantoicase): array technology/partial DNA sequence identification by hybridization,partial DNA sequence identification by hybridization,tag visualisation by enzyme assay [Yeastract]; PMID 24170807, 18627600, 16880382, 10844671
- MSN2 (stress-responsive transcriptional activator MSN2): array technology/partial DNA sequence identification by hybridization,reverse transcription pcr [Yeastract]; PMID 21854579, 20385592, 18627600, 24170807, 15575969
- MSN4 (stress-responsive transcriptional activator MSN4): array technology/partial DNA sequence identification by hybridization,full identification by RNA sequencing,reverse transcription pcr [Yeastract]; PMID 21854579, 26389527, 18627600, 24170807, 20971184
- UBA1 (E1 ubiquitin-activating protein UBA1): array technology/partial DNA sequence identification by hybridization,electrophoretic mobility-based method,experimental interaction detection [Yeastract]; PMID 10347154, 12100562, 18627600, 24170807
- SSA1 (Hsp70 family ATPase SSA1): array technology/partial DNA sequence identification by hybridization,chromatin immunoprecipitation array,full identification by RNA sequencing,northern blot,tag visualisation by enzyme assay [Yeastract]; PMID 26389527, 10347154, 18627600, 16880382, 24170807, 7565103
- ERG9 (bifunctional farnesyl-diphosphate farnesyltransferase/squalene synthase): array technology/partial DNA sequence identification by hybridization,tag visualisation by enzyme assay [Yeastract]; PMID 24170807, 10209263, 18627600, 16880382
- ARO9 (aromatic-amino-acid:2-oxoglutarate transaminase): Identification by mass spectrometry,array technology/partial DNA sequence identification by hybridization,full identification by RNA sequencing [Yeastract]; PMID 18627600, 24170807, 23388641, 26389527
- AAD4 (putative aryl-alcohol dehydrogenase): array technology,array technology/partial DNA sequence identification by hybridization,chromatin immunoprecipitation array,full identification by RNA sequencing,northern blot [Yeastract]; PMID 26389527, 17327492, 18627600, 18287073, 24170807, 10581269 and 3 more
- CIN5 (Cin5p): array technology,array technology/partial DNA sequence identification by hybridization,chromatin immunoprecipitation array,full identification by RNA sequencing,northern blot,reverse transcription pcr [Yeastract]; PMID 21854579, 26389527, 15565582, 18627600, 15713640, 24170807 and 2 more
- GTO1 (omega-class glutathione transferase): array technology/partial DNA sequence identification by hybridization,chromatin immunoprecipitation array,full identification by RNA sequencing,northern blot [Yeastract]; PMID 26389527, 18627600, 24170807, 20971184, 16936141
- MET17 (bifunctional cysteine synthase/O-acetylhomoserine aminocarboxypropyltransferase MET17): array technology/partial DNA sequence identification by hybridization,chromatin immunoprecipitation array,northern blot [Yeastract]; PMID 12399584, 17327492, 18627600, 15713640, 24170807
- SRX1 (sulfiredoxin): array technology,array technology/partial DNA sequence identification by hybridization,chromatin immunoprecipitation array,full identification by RNA sequencing,reverse transcription pcr,tag visualisation by enzyme assay [Yeastract]; PMID 26389527, 15343339, 12006656, 18627600, 16328372, 23291433 and 5 more
- PDR18 (ATP-binding cassette multidrug transporter PDR18): array technology/partial DNA sequence identification by hybridization,chromatin immunoprecipitation array,reverse transcription pcr [Yeastract]; PMID 18627600, 21831043, 24170807
- GRX1 (dithiol glutaredoxin GRX1): array technology/partial DNA sequence identification by hybridization,electrophoretic mobility-based method [Yeastract]; PMID 12100562, 18627600, 24170807
- IXR1 (DNA-binding transcription repressor IXR1): array technology/partial DNA sequence identification by hybridization,tag visualisation by enzyme assay [Yeastract]; PMID 24170807, 18627600, 16880382, 19807692
